# platelet-derived growth factor binding

Organism: Xenopus tropicalis
Source: Gene Ontology annotations
Aspect: molecular function
Evidence codes: IBA biological aspect of ancestor

Binding to platelet-derived growth factor.

Genes annotated directly (2):
- pdgfra (platelet derived growth factor receptor alpha): enables, IBA
- pdgfrb (platelet-derived growth factor receptor, beta polypeptide): enables, IBA

Identifier: GO:0048407
Synonyms: PDGF binding
Parent terms: is a growth factor binding
